# PMC3145766-pone.0022856.s007.xlsx-Down-reg-overrep-bp-BINGO-Unnamed 144

Organism: Homo sapiens
Source: Enrichr library Rummagene signatures
Set type: gene sets mined from supplementary tables of open-access papers
Resource: https://rummagene.com/

Labelled down (10):
- ART5 (ADP-ribosyltransferase 5)
- BCAT1 (branched chain amino acid transaminase 1)
- EMILIN1 (elastin microfibril interfacer 1)
- GABRB3 (gamma-aminobutyric acid type A receptor subunit beta3)
- GGA2 (golgi associated, gamma adaptin ear containing, ARF binding protein 2)
- METTL27 (methyltransferase like 27)
- NET1 (neuroepithelial cell transforming 1)
- POC1A (POC1 centriolar protein A)
- SHMT1 (serine hydroxymethyltransferase 1)
- SS18L2 (SS18 like 2)

Study: PMC3145766
